Gene list: crswnp
Species: Homo sapiens
Database: Harmonizome dataset GeneRIF Biological Term Annotations
Set type: biological term
Association: gene-biological term associations from literature-supported statements describing functions of genes
Measurement: association by literature curation

Genes (10):
AGER CCL18 CCL26 CXCL8 GSK3A GSK3B IFNG MMP8 PRKRA TSC22D3
